Cell type: Astrocyte, Primary visual cortex
Species: Mus musculus
Database: CellMarker 2.0
Cell Ontology: CL:0000127
Papers: Vision-dependent specification of cell types and function in the developing cortex. Cell 2022 (PMID 35063073)
Tissue: Primary visual cortex
Condition: normal

Marker genes (3):
- Aldh1l1 (aldehyde dehydrogenase 1 family, member L1): experiment (PMID 35063073)
- Grin2c (glutamate receptor, ionotropic, NMDA2C (epsilon 3)): experiment (PMID 35063073)
- Phkg1 (phosphorylase kinase gamma 1): experiment (PMID 35063073)
